Organism: Mus musculus
Source: Alliance of Genome Resources curated wild-type expression
Aspect: anatomical structure

Genes expressed here (138):
- Ahnak (AHNAK nucleoprotein): (TS20, RNA in situ) PMID:11284963
- Arnt (aryl hydrocarbon receptor nuclear translocator): (TS20, immunohistochemistry) PMID:8589438
- Bmp2 (bone morphogenetic protein 2): (TS20, RNA in situ) PMID:9769173; (TS20, RNA in situ) PMID:10642790; 4 more
- Bmp4 (bone morphogenetic protein 4): (TS19, knock-in reporter) PMID:12648489; (TS20, knock-in reporter) PMID:15936012; 6 more
- Bmpr1b (bone morphogenetic protein receptor, type 1B): (TS20, RNA in situ) PMID:7750489
- Bsg (basigin): (TS19, RT-PCR) PMID:20369361
- Cct5 (chaperonin containing TCP1 subunit 5): (TS20, RT-PCR) PMID:11461004
- Chrdl1 (chordin-like 1): (TS20, RNA in situ) PMID:11401399
- Col4a1 (collagen, type IV, alpha 1): (TS20, RNA in situ) PMID:8359228
- Creb3l1 (cAMP responsive element binding protein 3-like 1): (TS20, RNA in situ) PMID:11685542
- Des (desmin): (TS19, immunohistochemistry) PMID:11836782
- Dlk1 (delta like non-canonical Notch ligand 1): (TS20, RNA in situ) PMID:24860997
- Dlx5 (distal-less homeobox 5): (TS20, RNA in situ) PMID:8702182
- Dmp1 (dentin matrix protein 1): (TS20, immunohistochemistry) PMID:25978185
- Dnaja1 (DnaJ heat shock protein family (Hsp40) member A1): (TS20, RT-PCR) PMID:11461004
- Eda (ectodysplasin-A): (TS20, RT-PCR) PMID:9285798; (TS19, RNA in situ) PMID:11203701
- Efna5 (ephrin A5): (TS20, RNA in situ) PMID:10781950
- Efnb1 (ephrin B1): (TS20, RNA in situ) PMID:7649373
- Eya4 (EYA transcriptional coactivator and phosphatase 4): (TS20, RNA in situ) PMID:9887327
- Fgf10 (fibroblast growth factor 10): (TS20, RNA in situ) PMID:22972661; (TS19, RNA in situ) PMID:22972661
- Fgf18 (fibroblast growth factor 18): (TS19, RNA in situ) PMID:33034111; (TS20, knock-in reporter) PMID:31290205; 2 more
- Foxf1 (forkhead box F1): (TS20, immunohistochemistry) PMID:27180663
- Foxf2 (forkhead box F2): (TS20, immunohistochemistry) PMID:27180663
- Frg1 (FSHD region gene 1): (TS20, RT-PCR) PMID:11461004
- Frzb (frizzled-related protein): (TS19, RNA in situ) PMID:10415363
- Fzd10 (frizzled class receptor 10): (TS19, RNA in situ) PMID:35831952
- Fzd3 (frizzled class receptor 3): (TS19, RNA in situ) PMID:35831952
- Fzd4 (frizzled class receptor 4): (TS19, RNA in situ) PMID:35831952
- Fzd6 (frizzled class receptor 6): (TS19, RNA in situ) PMID:35831952
- Fzd7 (frizzled class receptor 7): (TS19, RNA in situ) PMID:35831952
- Fzd9 (frizzled class receptor 9): (TS19, RNA in situ) PMID:35831952
- Gad1 (glutamate decarboxylase 1): (TS19, RNA in situ) PMID:10931484
- Gata6 (GATA binding protein 6): (TS20, immunohistochemistry) PMID:14516673
- Gli1 (GLI-Kruppel family member GLI1): (TS19, RNA in situ) PMID:10340755; (TS19, RNA in situ) PMID:9769173; 2 more
- Gli2 (GLI-Kruppel family member GLI2): (TS19, RNA in situ) PMID:12385751
- Gli3 (GLI-Kruppel family member GLI3): (TS19, RNA in situ) PMID:12385751
- Glis1 (GLIS family zinc finger 1): (TS19, RNA in situ) PMID:12385751
- Gsc (goosecoid homeobox): (TS20, immunohistochemistry) PMID:24290375; (TS20, RNA in situ) PMID:8101169
- Hand1 (heart and neural crest derivatives expressed 1): (TS20, knock-in reporter) PMID:20882677
- Hmga2 (high mobility group AT-hook 2): (TS20, RNA in situ) PMID:9824208; (TS19, RNA in situ) PMID:7651535
- Hsp90aa1 (heat shock protein 90, alpha (cytosolic), class A member 1): (TS20, RT-PCR) PMID:11461004
- Hspa8 (heat shock protein family A (Hsp70) member 8): (TS20, RT-PCR) PMID:11461004
- Ibsp (integrin binding sialoprotein): (TS20, RNA in situ) PMID:15261838
- Id1 (inhibitor of DNA binding 1, HLH protein): (TS20, RNA in situ) PMID:1426618; (TS20, RNA in situ) PMID:8405673
- Id3 (inhibitor of DNA binding 3): (TS20, RNA in situ) PMID:7547505
- Igf1r (insulin-like growth factor I receptor): (TS20, RT-PCR) PMID:15721138
- Igf2r (insulin-like growth factor 2 receptor): (TS19, RNA in situ) PMID:1319896
- Igfbp1 (insulin-like growth factor binding protein 1): (TS20, RT-PCR) PMID:15721138
- Igfbp2 (insulin-like growth factor binding protein 2): (TS20, RT-PCR) PMID:15721138
- Igfbp3 (insulin-like growth factor binding protein 3): (TS20, RT-PCR) PMID:15721138
- Igfbp4 (insulin-like growth factor binding protein 4): (TS20, RT-PCR) PMID:15721138
- Igfbp5 (insulin-like growth factor binding protein 5): (TS20, RT-PCR) PMID:15721138
- Ihh (Indian hedgehog): (TS19, RT-PCR) PMID:8937649
- Itm2a (integral membrane protein 2A): (TS20, RT-PCR) PMID:11461004; (TS20, RNA in situ) PMID:11461004
- Jag1 (jagged 1): (TS20, RNA in situ) PMID:12244550; (TS20, RNA in situ) PMID:10556292
- Kat6b (K(lysine) acetyltransferase 6B): (TS20, knock-in reporter) PMID:21804188
- Lpar1 (lysophosphatidic acid receptor 1): (TS20, RNA in situ) PMID:18924241
- Lpar2 (lysophosphatidic acid receptor 2): (TS20, RNA in situ) PMID:18924241
- Mecom (MDS1 and EVI1 complex locus): (TS20, RNA in situ) PMID:1893871
- Met (met proto-oncogene, receptor tyrosine kinase): (TS19, immunohistochemistry) PMID:11836782
- Mir130a (microRNA 130a): (TS20, RNA in situ) PMID:27471470
- Mir376c (microRNA 376c): (TS20, RNA in situ) PMID:27471470
- Mir411 (microRNA 411): (TS20, RNA in situ) PMID:27471470
- Mir666 (microRNA 666): (TS20, RNA in situ) PMID:27471470
- Mkx (mohawk homeobox): (TS20, RNA in situ) PMID:16426902
- Mmp10 (matrix metallopeptidase 10): (TS20, RNA in situ) PMID:9108368
- Mmp13 (matrix metallopeptidase 13): (TS20, RNA in situ) PMID:9108368
- Mmp2 (matrix metallopeptidase 2): (TS20, RNA in situ) PMID:9108368; (TS20, RT-PCR) PMID:9108368
- Mmp3 (matrix metallopeptidase 3): (TS20, RT-PCR) PMID:9108368; (TS20, RNA in situ) PMID:9108368
- Mmp9 (matrix metallopeptidase 9): (TS20, RNA in situ) PMID:9108368
- Msx1 (msh homeobox 1): (TS19, RNA in situ) PMID:8861098; (TS19, RNA in situ) PMID:16157866; 4 more
- Msx1os (msh homeobox 1 opposite strand): (TS19, RNA in situ) PMID:16157866
- Msx2 (msh homeobox 2): (TS19, RNA in situ) PMID:8861098
- mt-Atp6 (ATP synthase 6, mitochondrial): (TS20, RT-PCR) PMID:11461004; (TS20, RT-PCR) PMID:21213027; 1 more
- Mtf2 (metal response element binding transcription factor 2): (TS19, RNA in situ) PMID:17266133
- Myf5 (myogenic factor 5): (TS19, RNA in situ) PMID:1652425
- Myod1 (myogenic differentiation 1): (TS19, RNA in situ) PMID:1652425; (TS20, immunohistochemistry) PMID:10439029
- Myog (myogenin): (TS20, immunohistochemistry) PMID:10439029; (TS19, RNA in situ) PMID:1652425
- Naip1 (NLR family, apoptosis inhibitory protein 1): (TS19, RNA in situ) PMID:11930148
- Nras (Nras proto-oncogene, GTPase): (TS20, RT-PCR) PMID:11461004
- Nsd2 (nuclear receptor binding SET domain protein 2): (TS20, immunohistochemistry) PMID:25677622
- Nucleolin (nucleolin multifunctional protein): (TS20, RT-PCR) PMID:17562718; (TS20, RT-PCR) PMID:11461004; 3 more
- Pax3 (paired box 3): (TS20, RNA in situ) PMID:2022185
- Pax9 (paired box 9): (TS19, RNA in situ) PMID:9729491
- Pdgfra (platelet derived growth factor receptor, alpha polypeptide): (TS20, immunohistochemistry) PMID:9199674
- Pgk1 (phosphoglycerate kinase 1): (TS20, RT-PCR) PMID:11461004
- Pitx1 (paired-like homeodomain transcription factor 1): (TS19, RNA in situ) PMID:10625557; (TS20, RNA in situ) PMID:10625557
- Pitx2 (paired-like homeodomain transcription factor 2): (TS20, knock-in reporter) PMID:17384148; (TS20, RNA in situ) PMID:10625557; 1 more
- Prrx1 (paired related homeobox 1): (TS20, RNA in situ) PMID:1383943; (TS20, immunohistochemistry) PMID:11748565
- Prrx2 (paired related homeobox 2): (TS20, immunohistochemistry) PMID:11748565
- Prtg (protogenin): (TS20, RT-PCR) PMID:11461004
- Ptch1 (patched 1): (TS19, RNA in situ) PMID:9769173; (TS19, RNA in situ) PMID:10340755; 2 more
- Pthlh (parathyroid hormone-like peptide): (TS20, RNA in situ) PMID:8840192
- Rarg (retinoic acid receptor, gamma): (TS20, RNA in situ) PMID:2161730
- Ror2 (receptor tyrosine kinase-like orphan receptor 2): (TS20, RNA in situ) PMID:10651906
- Rpl21 (ribosomal protein L21): (TS20, RT-PCR) PMID:11461004
- Runx2 (runt related transcription factor 2): (TS19, RNA in situ) PMID:9636074; (TS19, RNA in situ) PMID:19414008; 6 more
- S1pr2 (sphingosine-1-phosphate receptor 2): (TS20, RNA in situ) PMID:18924241
- S1pr3 (sphingosine-1-phosphate receptor 3): (TS20, RNA in situ) PMID:18924241
- Satb2 (special AT-rich sequence binding protein 2): (TS20, RNA in situ) PMID:21089028
- Scube3 (signal peptide, CUB domain, EGF-like 3): (TS19, RNA in situ) PMID:17258941
- Set (SET nuclear proto-oncogene): (TS20, RNA in situ) PMID:11461004; (TS20, RT-PCR) PMID:11461004
- Sfrp2 (secreted frizzled-related protein 2): (TS20, RNA in situ) PMID:9853965
- Shh (sonic hedgehog signaling molecule): (TS20, RNA in situ) PMID:10340755; (TS20, RNA in situ) PMID:9769173; 7 more
- Shox2 (SHOX homeobox 2): (TS19, RNA in situ) PMID:18514492
- Six1 (sine oculis-related homeobox 1): (TS20, RNA in situ) PMID:7720577
- Slc19a1 (solute carrier family 19 (folate transporter), member 1): (TS19, RNA in situ) PMID:12887734
- Smo (smoothened, frizzled class receptor): (TS20, RNA in situ) PMID:21859383
- Sod1 (superoxide dismutase 1, soluble): (TS20, RNA in situ) PMID:17786570
- Sox9 (SRY (sex determining region Y)-box 9): (TS19, RT-PCR) PMID:36417512
- Sufu (SUFU negative regulator of hedgehog signaling): (TS20, RNA in situ) PMID:11557033
- Sult2a1 (sulfotransferase family 2A, dehydroepiandrosterone (DHEA)-preferring, member 1): (TS20, RNA in situ) PMID:30452639
- Tgfbr1 (transforming growth factor, beta receptor I): (TS20, immunohistochemistry) PMID:7641785
- Timp1 (tissue inhibitor of metalloproteinase 1): (TS20, RT-PCR) PMID:9108368
- Timp2 (tissue inhibitor of metalloproteinase 2): (TS20, RT-PCR) PMID:9108368
- Timp3 (tissue inhibitor of metalloproteinase 3): (TS20, RNA in situ) PMID:9108368
- Tmsb10 (thymosin beta 10): (TS20, RT-PCR) PMID:24623079
- Tmsb4x (thymosin, beta 4, X chromosome): (TS20, RT-PCR) PMID:11461004; (TS20, RT-PCR) PMID:24623079
- Trappc1 (trafficking protein particle complex 1): (TS20, RT-PCR) PMID:11461004
- Trp53 (transformation related protein 53): (TS20, immunohistochemistry) PMID:41576344
- Trps1 (transcriptional repressor GATA binding 1): (TS20, RNA in situ) PMID:11285235
- Wnt10a (WNT family member 10A): (TS20, RNA in situ) PMID:9769173; (TS19, RNA in situ) PMID:35831952; 1 more
- Wnt10b (WNT family member 10B): (TS20, RNA in situ) PMID:9769173; (TS19, RNA in situ) PMID:35831952; 1 more
- Wnt11 (WNT family member 11): (TS19, RNA in situ) PMID:35831952
- Wnt16 (WNT family member 16): (TS19, RNA in situ) PMID:35831952
- Wnt2 (WNT family member 2): (TS19, RNA in situ) PMID:35831952
- Wnt2b (wingless-type MMTV integration siteWNT): (TS19, RNA in situ) PMID:35831952
- Wnt3 (WNT family member 3): (TS19, RNA in situ) PMID:35831952
- Wnt3a (WNT family member 3A): (TS19, RNA in situ) PMID:35831952
- Wnt4 (WNT family member 4): (TS19, RNA in situ) PMID:35831952
- Wnt5a (WNT family member 5A): (TS19, RNA in situ) PMID:35831952
- Wnt5b (WNT family member 5B): (TS19, RNA in situ) PMID:35831952
- Wnt6 (WNT family member 6): (TS19, RNA in situ) PMID:35831952
- Wnt7a (WNT family member 7A): (TS19, RNA in situ) PMID:35831952
- Wnt7b (WNT family member 7B): (TS19, RNA in situ) PMID:35831952
- Wnt8a (WNT family member 8A): (TS19, RNA in situ) PMID:35831952
- Wnt9b (WNT family member 9B): (TS19, RNA in situ) PMID:35831952
- Zfp503 (zinc finger protein 503): (TS20, RNA in situ) PMID:18351672; (TS19, RNA in situ) PMID:18351672

Structure: mandible primordium
Identifier: EMAPA:17356
Parent terms: part of mandibular process
